Organism: Homo sapiens
Source: Enrichr library PheWeb 2019
Set type: genes mapped to variants associated with a trait
Resource: http://pheweb.sph.umich.edu/

Genes (34):
AK8, ARFGEF1, CCNJL, CTNND2, DAP, DCAF1, DCDC2C, DENND1A, EXD3, FAM133A, FOXA2, FSD1L, GOPC, GPD1L, HACL1, IYD, MBNL2, MYO3B, NKAIN2, OCA2, OLFML1, OXGR1, PABPC4L, PAPPA, PCP4,
PPP1R42, PTPRN2, RBM15B, RERGL, ROS1, SEMA3F, TENM2, TMEM38B, ZFPM2

Set: Genital prolapse
